# gga-miR-12291-3p

Organism: Gallus gallus
Source: miRDB v6.0
Method: targets predicted by MirTarget, scored from 50 to 100; a score above 80 is most likely real

Predicted targets, score 80 to 90 (43):
- AGAP1 (ArfGAP with GTPase domain, ankyrin repeat and PH domain 1)
- AMOTL1 (angiomotin like 1)
- CALR3 (calreticulin 3)
- CD81 (CD81 molecule)
- CDIN1 (CDAN1 interacting nuclease 1)
- CFAP52 (cilia and flagella associated protein 52)
- CLDN2 (claudin 2)
- COL19A1 (collagen type XIX alpha 1 chain)
- CPS1 (carbamoyl-phosphate synthase 1)
- CREM (cAMP responsive element modulator)
- DAGLA (diacylglycerol lipase alpha)
- DCK (deoxycytidine kinase)
- DTNB (dystrobrevin beta)
- ELFN1 (extracellular leucine rich repeat and fibronectin type III domain containing 1)
- FAM162B (family with sequence similarity 162 member B)
- GEMIN5 (gem nuclear organelle associated protein 5)
- KCNK9 (potassium two pore domain channel subfamily K member 9)
- KLHDC8A (kelch domain containing 8A)
- LRRN4 (leucine rich repeat neuronal 4)
- MAN1A1 (mannosidase alpha class 1A member 1)
- MGAT3 (beta-1,4-mannosyl-glycoprotein 4-beta-N-acetylglucosaminyltransferase)
- MPC1L (mitochondrial pyruvate carrier 1-like)
- NPEPPS (aminopeptidase puromycin sensitive)
- OAF (out at first homolog)
- OPTN (optineurin)
- P2RX4 (purinergic receptor P2X 4)
- PHC1 (polyhomeotic homolog 1)
- PHKA2 (phosphorylase kinase regulatory subunit alpha 2)
- PKD1 (polycystin 1, transient receptor potential channel interacting)
- PRKCA (protein kinase C alpha)
- RBBP8 (RB binding protein 8, endonuclease)
- RIPK2 (receptor interacting serine/threonine kinase 2)
- SLC35F5 (solute carrier family 35 member F5)
- SRGAP1 (SLIT-ROBO Rho GTPase activating protein 1)
- STK17B (serine/threonine kinase 17b)
- TBCA (tubulin folding cofactor A)
- TPM3 (tropomyosin 3)
- TRIM14 (tripartite motif containing 14)
- ULK2 (unc-51 like autophagy activating kinase 2)
- UPF1 (UPF1, RNA helicase and ATPase)
- XKR6 (XK related 6)
- YIPF4 (Yip1 domain family member 4)
- ZDHHC21 (zinc finger DHHC-type containing 21)

Predicted targets, score 90 to 100 (19):
- C3orf18 (C3orf18 homolog)
- CBX6 (chromobox 6)
- CHADL (chondroadherin-like)
- CPEB4 (cytoplasmic polyadenylation element binding protein 4)
- DLG1 (discs large MAGUK scaffold protein 1)
- DUSP6 (dual specificity phosphatase 6)
- ETV1 (ETS variant 1)
- GALNT16 (polypeptide N-acetylgalactosaminyltransferase 16)
- HRH2 (histamine receptor H2)
- HRH4 (histamine receptor H3)
- LRRC32 (leucine rich repeat containing 32)
- MED18 (mediator complex subunit 18)
- MTMR12 (myotubularin related protein 12)
- NCLN (nicalin)
- SLITRK4 (SLIT and NTRK like family member 4)
- SNX19 (sorting nexin 19)
- TOB2 (transducer of ERBB2, 2)
- TPGS2 (tubulin polyglutamylase complex subunit 2)
- ZNF652 (zinc finger protein 652)

Transcript models since retired from RefSeq, score 80 or more (42):
XM_004937722, XM_004937723, XM_004937725, XM_004937731, XM_004938330, XM_004940450, XM_004942982, XM_004943320, XM_004943321, XM_004943322, XM_004947155, XM_015272814, XM_015277974, XM_015280105, XM_015280234, XM_015280235, XM_015280512, XM_015281320, XM_015283683, XM_015283846, XM_015284526, XM_015284806, XM_015285132, XM_015285133, XM_015285143,
XM_015285179, XM_015285185, XM_015285194, XM_015288705, XM_015288794, XM_015288799, XM_015288805, XM_015288813, XM_015289359, XM_015289393, XM_015289938, XM_015291610, XM_015291611, XM_015291612, XM_015291613, XM_015292778, XM_015292936
